GO term: mammillothalamic axonal tract development
Species: Bos taurus
Database: Gene Ontology annotations
Description: The progression of the mammillothalamic axonal tract, from its formation to the mature structure. The mammillothalamic tract is the collection of axons that connects the two major subdivisions of the diencephalon (hypothalamus and thalamus) and closes the diencephalic circuit.
Identifier: GO:0061374
Parent terms: is a animal gross anatomical part developmental process; part of mammillary axonal complex development
Aspect: biological process
Evidence codes: IEA electronic annotation; ISS sequence or structural similarity

Genes annotated directly (1):
- FOXB1 (forkhead box B1): involved in, ISS; IEA
